# pparalpha

Organism: Homo sapiens
Source: Harmonizome dataset GeneRIF Biological Term Annotations
Set type: biological term
Association: gene-biological term associations from literature-supported statements describing functions of genes
Measurement: association by literature curation

Genes (98):
- ABCB4 (ATP binding cassette subfamily B member 4)
- ABCG2 (ATP binding cassette subfamily G member 2 (JR blood group))
- AGT (angiotensinogen)
- AHR (aryl hydrocarbon receptor)
- ALOX12B (arachidonate 12-lipoxygenase, 12R type)
- ALOXE3 (arachidonate epidermal lipoxygenase 3)
- APOA1 (apolipoprotein A1)
- APOC3 (apolipoprotein C3)
- APOE (apolipoprotein E)
- BCL3 (BCL3 transcription coactivator)
- CARHSP1 (calcium regulated heat stable protein 1)
- CCL13 (C-C motif chemokine ligand 13)
- CCL18 (C-C motif chemokine ligand 18)
- CD36 (CD36 molecule (CD36 blood group))
- CFAP91 (cilia and flagella associated protein 91)
- CITED2 (Cbp/p300 interacting transactivator with ED-rich tail 2)
- CPT1A (carnitine palmitoyltransferase 1A)
- CPT2 (carnitine palmitoyltransferase 2)
- CXCL8 (C-X-C motif chemokine ligand 8)
- CYP1A1 (cytochrome P450 family 1 subfamily A member 1)
- CYP2J2 (cytochrome P450 family 2 subfamily J member 2)
- CYP3A4 (cytochrome P450 family 3 subfamily A member 4)
- CYP4A11 (cytochrome P450 family 4 subfamily A member 11)
- CYP4X1 (cytochrome P450 family 4 subfamily X member 1)
- CYP4Z1 (cytochrome P450 family 4 subfamily Z member 1)
- ESR1 (estrogen receptor 1)
- ESRRA (estrogen related receptor alpha)
- ESRRG (estrogen related receptor gamma)
- FA2H (fatty acid 2-hydroxylase)
- FABP1 (fatty acid binding protein 1)
- FGF21 (fibroblast growth factor 21)
- FURIN (furin, paired basic amino acid cleaving enzyme)
- G0S2 (G0/G1 switch 2)
- GMPR2 (guanosine monophosphate reductase 2)
- HIF1A (hypoxia inducible factor 1 subunit alpha)
- HMOX1 (heme oxygenase 1)
- HNF4A (hepatocyte nuclear factor 4 alpha)
- HRAS (HRas proto-oncogene, GTPase)
- HSD11B2 (hydroxysteroid 11-beta dehydrogenase 2)
- IDI2 (isopentenyl-diphosphate delta isomerase 2)
- IFNA2 (interferon alpha 2)
- IFNG (interferon gamma)
- IGF1 (insulin like growth factor 1)
- IL17A (interleukin 17A)
- IL5 (interleukin 5)
- IL6 (interleukin 6)
- INS (insulin)
- ISL1 (ISL LIM homeobox 1)
- JUN (Jun proto-oncogene, AP-1 transcription factor subunit)
- LIPC (lipase C, hepatic type)
- LPIN1 (lipin 1)
- LPL (lipoprotein lipase)
- MBL2 (mannose binding lectin 2)
- MIR10B (microRNA 10b)
- MIR21 (microRNA 21)
- MIR27B (microRNA 27b)
- MIR518D (microRNA 518d)
- MLXIPL (MLX interacting protein like)
- MMP12 (matrix metallopeptidase 12)
- MPO (myeloperoxidase)
- NCOA4 (nuclear receptor coactivator 4)
- NPC1L1 (NPC1 like intracellular cholesterol transporter 1)
- NPHS1 (NPHS1 adhesion molecule, nephrin)
- NR1H2 (nuclear receptor subfamily 1 group H member 2)
- NR1H3 (nuclear receptor subfamily 1 group H member 3)
- NR1H4 (nuclear receptor subfamily 1 group H member 4)
- NR1I3 (nuclear receptor subfamily 1 group I member 3)
- NR3C1 (nuclear receptor subfamily 3 group C member 1)
- PANK1 (pantothenate kinase 1)
- PCSK5 (proprotein convertase subtilisin/kexin type 5)
- PCSK9 (proprotein convertase subtilisin/kexin type 9)
- PDZK1 (PDZ domain containing 1)
- PGR (progesterone receptor)
- PLIN2 (perilipin 2)
- POR (cytochrome p450 oxidoreductase)
- POSTN (periostin)
- PPARA (peroxisome proliferator activated receptor alpha)
- PPARD (peroxisome proliferator activated receptor delta)
- PPARG (peroxisome proliferator activated receptor gamma)
- PPARGC1A (PPARG coactivator 1 alpha)
- PTGS2 (prostaglandin-endoperoxide synthase 2)
- RXRA (retinoid X receptor alpha)
- SCARB1 (scavenger receptor class B member 1)
- SIRT1 (sirtuin 1)
- SLC10A2 (solute carrier family 10 member 2)
- SLC25A20 (solute carrier family 25 member 20)
- SLC29A1 (solute carrier family 29 member 1 (Augustine blood group))
- SLC38A8 (solute carrier family 38 member 8)
- SP1 (Sp1 transcription factor)
- SPP1 (secreted phosphoprotein 1)
- SREBF1 (sterol regulatory element binding transcription factor 1)
- TNF (tumor necrosis factor)
- TXN (thioredoxin)
- TXNIP (thioredoxin interacting protein)
- UGT2B4 (UDP glucuronosyltransferase family 2 member B4)
- URGCP (upregulator of cell proliferation)
- VEGFA (vascular endothelial growth factor A)
- VNN1 (vanin 1)
